Organism: Bos taurus
Source: Gene Ontology annotations
Aspect: biological process
Evidence codes: IEA electronic annotation

Genes annotated directly: involved in, IEA (8):
- ANKRD27 (ankyrin repeat domain 27)
- SLC30A2 (solute carrier family 30 member 2)
- KIF16B (kinesin family member 16B)
- NUP160 (nucleoporin 160)
- XPOT (exportin for tRNA)
- STX5 (syntaxin 5)
- SLC30A6 (solute carrier family 30 member 6)
- AP3D1 (adaptor related protein complex 3 subunit delta 1)

Further genes annotated to more specific terms (5):
- GJA3 (gap junction protein alpha 3)
- GJA8 (gap junction protein alpha 8)
- GJB2 (gap junction protein beta 2)
- GJB4 (gap junction protein beta 4)
- GJB6 (gap junction protein beta 6)

GO term: intercellular transport
The movement of substances between cells.
Identifier: GO:0010496
Parent terms: is a transport
Child terms with annotated genes: gap junction-mediated intercellular transport (5)
